# CHST11

Organism: Homo sapiens
Source: miEAA, NPInter mature

microRNAs (6):
- hsa-miR-520h
- hsa-miR-3157-5p
- hsa-miR-4256
- hsa-miR-4280
- hsa-miR-520g-3p
- hsa-miR-744-3p
